# synaptic transmission, dopaminergic

Organism: Homo sapiens
Source: Gene Ontology annotations
Aspect: biological process
Evidence codes: IBA biological aspect of ancestor; IDA direct assay; IEA electronic annotation; ISS sequence or structural similarity; NAS non-traceable author statement

The vesicular release of dopamine. from a presynapse, across a chemical synapse, the subsequent activation of dopamine receptors at the postsynapse of a target cell (neuron, muscle, or secretory cell) and the effects of this activation on the postsynaptic membrane potential and ionic composition of the postsynaptic cytosol. This process encompasses both spontaneous and evoked release of neurotransmitter and all parts of synaptic vesicle exocytosis. Evoked transmission starts with the arrival of an action potential at the presynapse.

Genes annotated directly (6):
- SNCA (synuclein alpha): involved in, IBA
- CRH (corticotropin releasing hormone): involved in, IDA PMID:12895416
- ADORA2A (adenosine A2a receptor): involved in, IBA
- TH (tyrosine hydroxylase): involved in, ISS; IBA
- DRD5 (dopamine receptor D5): involved in, NAS PMID:11036203
- CRHBP (corticotropin releasing hormone binding protein): involved in, ISS; IEA

Genes annotated directly: involved in, IEA (5):
DRD1, DRD2, DRD3, DRD4, RASD2

Further genes annotated to more specific terms (2):
SLC6A2, SLC6A3

Identifier: GO:0001963
Synonyms: dopaminergic synaptic transmission
Parent terms: is a chemical synaptic transmission
Child terms with annotated genes: dopamine uptake involved in synaptic transmission (3)
